Organism: Sus scrofa
Source: Gene Ontology annotations
Aspect: cellular component
Evidence codes: IEA electronic annotation

Genes annotated directly (2):
- GLI3 (GLI family zinc finger 3): part of, IEA
- SUFU (SUFU negative regulator of hedgehog signaling): part of, IEA

GO term: GLI-SUFU complex
A protein repressing GLI's transcription factor activity when SMO signaling is inactive. Upon ligand binding to the upstream receptor PTC (Patched) GLI dissociates from SUFU and activates transcription of hedgehog-target genes. In mammals it consists of SUFU and one of the GLI family proteins.
Identifier: GO:1990788
Parent terms: is a protein-containing complex; part of cytosol
